microRNA set: GO0043691 reverse cholesterol transport
Species: Mus musculus
Database: miEAA, miRWalk GO mature

microRNAs (13):
mmu-miR-223-3p mmu-miR-26a-5p mmu-let-7b-5p mmu-miR-124-3p mmu-miR-301b-3p mmu-miR-9-5p mmu-miR-19b-3p mmu-miR-17-5p mmu-miR-758-3p mmu-miR-24-3p mmu-miR-425-5p mmu-miR-340-5p mmu-miR-33-5p
